GO term: pyruvate fermentation to lactate
Species: Macaca mulatta
Database: Gene Ontology annotations
Description: The anaerobic chemical reactions and pathways resulting in the breakdown of pyruvate into D-lactate or L-lactate.
Identifier: GO:0019244
Synonyms: lactate anabolism from pyruvate; lactate biosynthetic process from pyruvate; lactate formation from pyruvate; lactate synthesis from pyruvate
Parent terms: is a lactate metabolic process; is a pyruvate fermentation
Aspect: biological process
Evidence codes: IBA biological aspect of ancestor

Genes annotated directly: involved in, IBA (8):
A0A5F7ZCS3, A0A5F8A282, LDHA, LDHAL6A, LDHAL6B, LDHB, LDHC, LOC696854
